Set: PMC5573726-41598 2017 10189 MOESM2 ESM.xlsx-miR-34b Vs Target Scan 34b-5p-Down Reg Genes Total 193
Species: Homo sapiens
Database: Enrichr library Rummagene signatures
Study: PMC5573726
Set type: gene sets mined from supplementary tables of open-access papers
Resource: https://rummagene.com/

Labelled down (197):
ACTL6A, ACTR1A, ADGRG1, ADI1, ADORA2B, AGPAT5, AGR2, ANKRD52, AP1S2, AP2S1, AP3M1, AP3M2, APH1A, API5, APP, ARHGAP1, ARL4A, ARL5B, ARPP19, ATP1B3, ATP5PB, ATP6V0A2, ATPSCKMT, B4GALT3, BABAM2,
CAV1, CCDC59, CCNG1, CDK6, CEP55, CGGBP1, CHRAC1, CKAP2, CLASP2, COQ9, CREB5, CTDSPL, CTH, CTSB, DAAM1, DCAF7, DDX21, DHX40, DIP2B, DNAJC10, DNAJC25, DNAJC25-GNG10, DNM1L, DPAGT1, DTL,
E2F5, ELAVL1, ENPP4, ERI1, ERLIN1, FEM1A, FERMT1, FERMT2, FGFRL1, G6PC3, GFM1, GLCE, GNG10, HDAC1, HEATR1, HEG1, HERC6, HMBS, HNRNPC, HNRNPCL1, HNRNPCL2, HNRNPCL4, HOXC8, HPCAL1, HSD17B10,
IGFBP1, IGFBP3, ISG20, ISG20L2, JPT1, KCTD9, KRT81, LCP1, LHFPL2, LMAN2L, LNPK, LRRC58, LSM10, MAK16, MAP3K7, MAPKAPK3, MCM5, MEA1, MED19, MET, MNS1, MTDH, MTMR6, MYNN, NEDD4,
NEU1, NFYA, NOTCH1, NUP153, NUP62CL, OSBPL9, OTUB2, P3H2, PABIR2, PAPSS2, PARN, PFKFB3, PGRMC2, PLEKHA1, PNPO, PPP1R11, PREPL, PRKAG1, PSMD5, PSME3, PTP4A2, PTPRG, PTPRU, PURB, PXDN,
PYGB, QDPR, RAB10, RAB31, RAD50, RALA, RBM12, RCC2, REEP5, RFC5, RNF4, RPL14, RPLP1, RRAS2, S100A16, SDAD1, SGPP1, SH3GL1, SHMT1, SINHCAF, SKP1, SLC25A13, SLC25A36, SLC29A1, SLC35A4,
SLC9A1, SNIP1, SNX12, SNX17, SPG21, SRA1, SRC, SRI, SRP72, SSR2, STK26, STK39, STK4, STK40, STRAP, STX6, SURF4, SYNCRIP, TARBP2, TCF3, TENT5A, TGFBI, TGFBR2, THAP12, TMED2,
TMEM181, TMEM97, TPBG, TRAM2, TRAPPC6B, TSKU, TUFT1, UBE2L3, UBE2L5, USP3, VAMP3, VCL, VEGFA, VPS36, WASHC5, XBP1, XPO5, XRCC6, YWHAZ, ZC3H15, ZMPSTE24, ZZZ3
